Organism: Dictyostelium discoideum
Source: Gene Ontology annotations
Aspect: biological process
Evidence codes: IBA biological aspect of ancestor; IEA electronic annotation

Genes annotated directly (3):
- DDB_G0286755 (dihydrofolate reductase): involved in, IEA; IBA
- fol1 (dihydro-6-hydroxymethylpterin pyrophosphokinase): involved in, IBA; IEA
- gchA (GTP cyclohydrolase I): involved in, IEA

Further genes annotated to more specific terms (7):
DDB_G0279137, DDB_G0280291, thfA, fthS, shmt1, DDB_G0283121, shmt2

GO term: tetrahydrofolate biosynthetic process
The chemical reactions and pathways resulting in the formation of tetrahydrofolate, 5,6,7,8-tetrahydrofolic acid, a folate derivative bearing additional hydrogens on the pterin group.
Identifier: GO:0046654
Synonyms: tetrahydrofolate anabolism; tetrahydrofolate biosynthesis; tetrahydrofolate formation; tetrahydrofolate synthesis
Parent terms: is a folic acid-containing compound biosynthetic process; is a tetrahydrofolate metabolic process
Child terms with annotated genes: tetrahydrofolate interconversion (7)
